microRNA set: cell migration involved in endocardial cushion formation
Species: Homo sapiens
Database: miEAA, miRPathDB GO Biological process mature

microRNAs (4):
- hsa-miR-30c-5p
- hsa-miR-9-5p
- hsa-miR-181a-5p
- hsa-miR-204-5p
